Compound: Z-Pro-prolinal
Species: Homo sapiens
Database: DSigDB
Evidence: ChEMBL activity

Targets (3):
- ALDH1A1 (aldehyde dehydrogenase 1 family member A1): Potency 7943.3 nM
- EHMT2 (euchromatic histone lysine methyltransferase 2): Potency 8912.5 nM
- MAPT (microtubule associated protein tau): Potency 22387.2 nM; Potency 17782.8 nM
